FUT2 (Homo sapiens): relations recorded in MSigDB transcription factor motif sets

FUT2 has its expression controlled by HNF4A; ZIC1.